# COQ8A (coenzyme Q8A)

Organism: Homo sapiens
Source: KEA3, mentha library
Content: binding partners from mentha

Interacting proteins (55):
ABHD5, AGTRAP, ATP5PO, CCDC34, CHCHD2, CLPB, CMTM4, CMTM5, CMTM6, COQ3, COQ5, COQ6, COQ7, COQ8A, COQ8B, COQ9, COX6A1, COXFA4L3, CPT2, DESI2, DOK2, DTX2, ECH1, GAPDHS, GOLPH3,
IRAK1, IRAK2, JOSD2, LDAF1, LRRK2, MAGED1, MAL2, MRM1, MRPL58, MRPS16, MTIF3, NDUFS3, ORMDL3, PBX3, PMPCA, PMPCB, POLDIP2, RABAC1, REEP6, RIPK4, RPRM, SH3GLB1, SMPD2, STX10, TFIP11,
TIMM44, TMCO2, TMEM239, TPD52L2, VCP
